Set: Nectin adhesion pathway
Species: Homo sapiens
Database: Harmonizome dataset PID Pathways
Link: http://public.ndexbio.org/#/network/685baa82-6194-11e5-8ac5-06603eb7f303
Set type: pathway
Association: protein-pathway associations from curated pathways
Measurement: association by literature curation

Genes (28):
PIK3R1, PDGFRB, RAC1, PIP5K1C, TLN1, NECTIN1, F11R, CRK, ITGAV, VAV2, NECTIN2, CDH1, PIK3CA, ITGB3, IQGAP1, CTNNA1, RAPGEF1, PTPRM, FARP2, PVR, NECTIN3, RAP1A, SRC, CDC42, CLDN1,
PDGFB, CTNNB1, RAP1B
